Organism: Homo sapiens
Source: KEA3, ARCHS4.coexp library
Content: genes co-expressed with the kinase across public RNA-seq samples

Co-expressed genes (300):
TNS4, RNGTTP1, S100P, SPINT1, ARHGEF5, CBLC, F11R, FGFBP1, BNC1, RPL12P9, FZD6, IFFO2, GP2, ESRRA, TSPAN1, ANXA4, PROM2, SSR4P1, GJB2, ANXA8, TRAF4, KRT15, GRHL2, DSC3, DSG3,
LRP5, MUC20, NECTIN4, KRT23, IRF6, KCNE2, SLC4A2, NHSL3, S100A14, CMTM4, AJUBA, RNPEP, BACE2, LDLR, SIK1, CRYBG2, TGM1, RARG, TSPAN15, AQP3, IL20RB, CLDN8, WNT9A, ADAM15, KRT19,
MYOF, SLC5A3, PKM, LY6D, ARHGEF34P, CAMSAP3, ID1, PLEC, WFDC2, RPL18AP2, GRHL3, EVPL, TUBB4B, P4HB, EPHA2, LAMB3, KRT7, CELSR1, AGPAT3, JUP, MPZL2, MICALL1, CLUH, PPP1R16A, HDLBP,
RAI1, KRT13, PERP, CDH3, SDC1, ITGA6, MST1R, RBPMSLP, MSLN, TRAF7, BCL9L, GPR87, BAIAP2, ITGA3, VANGL1, SERINC2, BCAM, GJB4, PLXNA1, AGRN, ESRP2, KRT8, ITGA2, CLCA2, SOWAHB,
CDC50B, LOC102723475, MYO1C, SCEL, SCNN1A, MGAT4B, KIAA1671, DAB2IP, SPINT2, ANXA11, SDC4, KLK5, CLDN9, CTNND1, TNFRSF12A, TMEM54, SCRIB, BAIAP2L1, EPCAM, F2RL1, LMNA, PAX9, APP, LYPD3, MYO1D,
TMPRSS2, LSR, SLPI, ACTN4, RRBP1, SMAD3, CDC42EP1, SERPINB5, KRT80, ALDH1A3, EIF4G1, SPSB1, TJP2, CLDN4, ARHGEF16, S100A11, SEMA3F, RAB25, CRB3, GOLGA2P7, GPRC5C, S100A16, AHNAK2, KRT14, ERBB3,
URB1, FAT2, PCDH1, MYO1B, CTNNA1, EZR, FAM3B, NECTIN2, MYO5B, CLDN1, PRSS8, SACK1H, RTKN, B3GNT3, CDC42BPB, BICDL2, USP25, SLC39A1, BCAR1, ADGRF4, NIBAN2, PKP3, CLDN3, SLC2A4RG, DAG1,
PDXK, VWA1, COL17A1, NR2F6, AP1M2, PRDX5, KRT18, KCTD11, HSPB1, C6, SREBF1, DVL1, ITGB6, SNX33, LGALS3BP, EPHX1, MUC1, PPP1R13L, ETS2, RHOD, SEMA4B, PLEKHS1, JAG2, CYB561, TFAP2A,
RHOV, JPT2, DSP, LRP11, ATP1A1, MALL, PTPRU, SERPINB13, CDH1, TP63, GALNT3, KIAA1217, GANAB, METTL21AP1, ANXA8L1, CDS1, CAST, EHF, PMEPA1, NECTIN1, FXYD3, IGSF3, CLDN7, HR, DDR1,
DSC2, CEP170B, ST14, GJB5, MAL2, ITPR3, TRIM29, GPRC5A, CD9, HDGF, TINAGL1, PLCB3, S100A10, PKP1, TMEM139, KRT17, TNFRSF21, ELMO3, LRRC59, TFCP2L1, GIPC1, ZDHHC5, KLF5, TJP3, ITGB4,
TMC4, PYGB, ERRFI1, WWC1, ITPKC, NET1, ESRP1, RHPN2, PTTG1IP, KRT5, EPS8L1, PTPRK, FOXQ1, SFN, PLEKHA7, FLNB, MISP, PCNX3, KRT6A, ALDH3A2, CLTB, TRAPPC10, ELF3, PLXNB2, CNOT12,
INTS1, CDC42BPG, PTPRF, PLXNB1, CGN, TACSTD2, GJB3, SSH3, DSG2, HAS3, EPN3, MYH14, LAMA5, PPL, ALS2CL, CAPN1, MRPL51P2, TM4SF1, PRSS22, RSPH1, CAPN2, SHB, TGFA, EPS8L2, SLC44A4

Kinase: RIPK4 (receptor interacting serine/threonine kinase 4)
